Organism: Homo sapiens
Source: TISSUES (Jensen lab), knowledge channel; confidence from 1 to 5
Aspect: BrendaTissueOBO

Genes annotated directly: confidence 4, UniProtKB-RC (79):
ADD2, ARL1, SCARF1, ABI1, VAMP1, RPL14, ELOA, ESM1, GP1BB, SKIL, ADAM15, ANGPT2, ENTPD1, FGFR1, BMAL2, LRP8, FN1, DGKE, TNFSF18, ZNF71, RIPK1, PHLDA2, KDR, PPP1CB, CUX1,
ZRANB1, VWF, DIO2, ECE1, ITGBL1, TCF15, PLAT, S1PR1, NDRG1, BUB1B, POLI, STYX, SELE, P4HA3, CHST1, TNFRSF25, NOS3, TDP2, ANXA2, SMAD7, PRSS23, FIBP, TNFAIP2, ECSCR, TXNDC17,
CHST2, ATOH8, FLT1, PPP2R5C, SLC12A6, FADD, CETN2, NDOR1, TNFSF15, ARL4A, ENG, PLTP, ACE, ZYX, PDE4D, MYLK, HERPUD1, TNFAIP8, JAG1, IFT74, KCNIP2, EMCN, AKAP12, VCAM1, CCN2,
NDST1, BCL2A1, CFLAR, RORA

Term: umbilical vein
A vein that passes through the umbilical cord to the fetus and returns the oxygenated and nutrient blood from the placenta to the fetus.
Identifier: BTO:0001509
Parent terms: part of umbilical cord
Child terms with annotated genes: umbilical vein endothelium (47)
